Organism: Xenopus laevis
Source: Gene Ontology annotations
Aspect: molecular function
Evidence codes: IEA electronic annotation; ISS sequence or structural similarity

Genes annotated directly (2):
- dna2.S: enables, ISS
- ddx1.L (DEAD/H-box helicase 1 L homeolog): enables, ISS

Genes annotated directly: enables, IEA (16):
apex1.L, apex1.S, apex2.L, dffb.S, dnase1l2.L, dnase1l2.S, dnase1l3.L, dnase1l3.S, ercc5.L, exo1.S, fan1.L, fen1.L, fen1.S, snd1.L, snd1.S, usb1.L

Further genes annotated to more specific terms (112):
xrn2.L neil3.L ago2.S enpp3.L dis3.L mrpl44.S dis3l2.S endoul2.S tatdn1.L endoul.L ern2.S prorp.L dnase1l1.S dicer1.S n4bp1.L mre11.L ercc4.L exd1.L rnaseh1.S drosha.L endoul2.L atrip.S endoul.S dxo.L eri1.L
polb.S rnasek.S marf1.L cpsf3.L cnot7.S noct.L endou.L xrcc5.L smg6.L aen.L rexo1.S las1l.S xrn2.S slx1a.L pde12.S rag1.L rad9b.L cnot8.S nme7.L rpp21.S elac1.L ogg1.L eri3.L neil2.L rnaseh2a.L
eri3.S dnase2.L noct.S cnot8.L rnaset2.L ern2.L marf1.S dnase2b.S rps3.S cnot6l.L tsen2.L rnaseh1.2.L dbr1.L rps3.L parn.S rexo1.L xrn1.S trir.L exd2.L dis3l2.L tatdn3.L parn.L mus81.L ago2.L dis3l.L
rad9a.L eri2.L aplf.L pld3.L rnaseh1.2.S exd3.L cnot6l.S rexo5.S dbr1.S mgme1.L trir.S trex2.S mgme1.S exosc10.L rnaseh1.L dicer1.L xrn1.L rexo2.L zranb3.L dnase1.L isg20l2.S wrn.L nob1.S rnasek.L rexo4.L
tsen34.L cpsf3.S lactb2.L alkbh1.L rexo4.S nme7.S rag1.S las1l.L ern1.S exd2.S ern1.L dclre1b.L

GO term: nuclease activity
Catalysis of the cleavage of ester linkages within nucleic acids.
Identifier: GO:0004518
Parent terms: is a catalytic activity, acting on a nucleic acid
Child terms with annotated genes: endonuclease activity (69); exonuclease activity (62); DNA nuclease activity (42); RNA nuclease activity (67)
